Transcription factor: ETV7 (ETS variant transcription factor 7)
Species: Homo sapiens
Database: ChEA3 tissue library, other lower GI
Content: genes co-expressed with the factor in samples of this tissue

Co-expressed genes (300):
RP1-206D15.5, NAT1, NDUFB5, CYCS, CMAS, KLKB1, LGALSL, MAIP1, GSKIP, PI4K2B, COMMD8, CASP3, PDSS1, ACADM, RFK, MTCH2, SDHD, MAT2B, PARP12, MTND3P25, GCH1, SBDS, CMPK1, HPGDS, TMEM9B,
ABHD3, FASTKD3, C9orf40, CASP7, GLO1, FDX1, SCP2, SLC25A20, TRMT61B, VBP1, LYSMD2, AP3S1, GFI1, RALA, PPP1CC, MOCS2, CCT8P1, CHMP5, CD2, ARF6, ELL3, ABHD17B, APOBEC1, HENMT1, SUMO1,
ABCG5, UPRT, RTCA, NPM1P25, ARV1, GPD1L, CUTC, AP1AR, PDCD4, ERICH4, CRYZ, HACL1, TRIM36, IGSF23, YPEL5, C4orf33, MTND5P25, NDUFA5, GCLM, SMIM15, DDO, HIGD1A, RP11-26J3.4, PRELID3B, PLPP6,
NXT2, AC073055.2, IDH3A, PPP6C, DLD, NT5C3A, DNAAF2, CHMP1B, PAX6, CALM2, FASTKD1, UCHL5, SOWAHB, CLDN23, RIDA, TEX30, CCDC126, HCCS, FMO4, RAB1A, CNIH1, TWF1, RUNDC3B, RP2, GHITM,
MTND4P23, CCNYL1, PEPD, CD1D, ETFA, MOB4, NAT2, BCAS2, RP1-13D10.3, PHEX, TGDS, VDAC3, MTM1, TAF5, TRIM15, CDKN1B, AKR7A3, ECHDC1, ZIC3, SLC10A5, UBL3, PPTC7, INSIG2, PPP1R14D, NDFIP2,
OTUD1, SNX4, TIMM17A, RAP1A, ACBD5, IMPG1, GSDME, LYSET, C1orf74, RNF114, STRADB, TIGD3, TMEM220, CDKN2AIP, CTD-2062F14.2, RP1-223H12.5, CLEC4A, FGF8, FCF1P2, CHMP4C, MRPL39, TLDC2, PYROXD1, PSMD10, PDCD10,
SELENOT, CPEB3, AKR1B10, FBP1, VAMP4, N4BP2L1, RP11-585F1.6, CPOX, CREBL2, CD2AP, BMX, C11orf86, KCTD9, SCOC, AK2, CIAO2A, TPMT, CDKN2B, HEBP1, LRRIQ4, PPA2, CXCR2P1, LRRC31, NUDT12, ABHD10,
TMEM243, TGFA, SUCLA2, RP11-638I8.1, MTATP6P26, SMAP1, TTC32, CREB3L3, PAIP1P1, EPB41L4B, BCO1, AUH, ATP5MC3, NR0B2, CTD-3105H18.4, CD200R1, VPS29, DGAT2L7P, SLC51B, LSMEM1, CBX3P2, EGLN1, TRIM64B, ARPC5, ISOC1,
CEBPG, VPS26A, RP11-110I1.5, PPCS, HDHD2, NAE1, MTND4LP13, KL, IPMK, HTATIP2, CEACAM18, CCDC25, BARX2, RIOX2, SLC18B1, CMPK2, IL18, ACAA2, KCTD3, MTND4P6, GMCL1, IL7, PNRC2, KBTBD8, CH17-260O16.1,
LACC1, SELENOF, CROT, C1QTNF12, VTA1, RP11-255H23.5, CASP16P, CDADC1, CD58, FERP1, ELOCP19, SC5D, CMBL, PNLIPRP2, NOXRED1, AQP11, PTGES3, VAMP7, TRAV13-1, OSTCP1, NGEF, RPL7P16, LIG4, RGS13, RP11-397J20.1,
SPTSSA, UNC50, SIGLEC12, CBR1, ACY3, MPP1, AC069282.6, MT-ATP8, RP11-564D11.3, ARMC1, XRCC4, MTARC2, TRGC2, CD3E, GDI2, TMEM253, ADI1, RP5-864K19.6, RPL23AP48, MTX2, ACTR2, SLC25A5, TRMT1L, ALDH9A1, TMEM150B,
LTK, RP11-242D8.2, STX12, ETV3, PDX1, PRKAB2, SLC35D2, DQX1, SERPINA12, ARL13A, SLC25A43, BATF2, GNG13, AC087350.1, DCD, RP11-517P14.7, DEPDC7, RNFT1, CDC42P3, NUDT11, GPRIN2, RP11-458F8.1, SLC25A4, EID2, HNRNPA3P12
